Organism: Homo sapiens
Source: DGIdb

Targets (7):
- DRD4 (dopamine receptor D4): inhibitor; GuideToPharmacology
- HTR1A (5-hydroxytryptamine receptor 1A): inhibitor; GuideToPharmacology
- DRD1 (dopamine receptor D1): inhibitor; GuideToPharmacology
- DRD5 (dopamine receptor D5): inhibitor; GuideToPharmacology
- DRD2 (dopamine receptor D2): inhibitor; GuideToPharmacology
- DRD3 (dopamine receptor D3): inhibitor; GuideToPharmacology
- HTR2A (5-hydroxytryptamine receptor 2A): inhibitor; GuideToPharmacology

Compound: (+)-BUTACLAMOL
